ITGB5
Homo sapiens, Enrichr library BioPlex 2017

Set type: proteins that physically interact with the named protein or belong to its complex
Resource: http://bioplex.hms.harvard.edu/

Genes (12):
MFGE8, ST8SIA3, ST8SIA4, EDIL3, VTN, ATP1B3, ADAM33, INSL5, LRRC4, KLK5, PRG3, ADAM21
